Organism: Homo sapiens
Source: Harmonizome dataset Pathway Commons Protein-Protein Interactions
Set type: interacting protein
Association: protein-protein associations from low-throughput or high-throughput protein-protein interaction data
Measurement: association by data aggregation

Genes (10):
AMFR, CYB5A, GK, PGRMC1, POR, PRKACA, PRKCA, STUB1, UBC, UGT2B7

Gene set: CYP3A4
cytochrome P450, family 3, subfamily A, polypeptide 4. This gene encodes a member of the cytochrome P450 superfamily of enzymes. The cytochrome P450 proteins are monooxygenases that catalyze many reactions involved in drug metabolism and synthesis of cholesterol, steroids and other lipids. This protein localizes to the endoplasmic reticulum and its expression is induced by glucocorticoids and some pharmacological agents. This enzyme is involved in the metabolism of approximately half the drugs in use today, including acetaminophen, codeine, cyclosporin A, diazepam and erythromycin. The enzyme also metabolizes some steroids and carcinogens. This gene is part of a cluster of cytochrome P450 genes on chromosome 7q21.1. Previously another CYP3A gene, CYP3A3, was thought to exist; however, it is now thought that this sequence represents a transcript variant of CYP3A4. Alternatively spliced transcript variants encoding different isoforms have been identified. [provided by RefSeq, Feb 2011] (NCBI Entrez Gene Database, 1576)
Link: http://www.ncbi.nlm.nih.gov/gene/1576
